Organism: Homo sapiens
Source: Enrichr library Rummagene signatures
Set type: gene sets mined from supplementary tables of open-access papers
Resource: https://rummagene.com/

Labelled up (18):
ARHGEF12 ATP6V0A1 CARD9 CDC42BPB COL6A3 CPT1A EIF4EBP2 GBGT1 PPP1CC RFLNB SLC7A1 SMCR8 SOD2 TAB3 TFCP2L1 TMEM63A TUBA4A ULK2

Gene list: PMC9538974-JCB 202111137 TableS3.xlsx-AD16 EX527 Up Genes GO BP-Unnamed 125
Study: PMC9538974
